# Folate Metabolism

Organism: Homo sapiens
Source: miEAA, miRPathDB WikiPathways mature

microRNAs (24):
hsa-miR-1179, hsa-miR-125b-1-3p, hsa-miR-134-3p, hsa-miR-143-3p, hsa-miR-146a-5p, hsa-miR-150-3p, hsa-miR-19a-3p, hsa-miR-203a-5p, hsa-miR-223-3p, hsa-miR-299-5p, hsa-miR-3690, hsa-miR-3914, hsa-miR-4259, hsa-miR-4643, hsa-miR-4650-5p, hsa-miR-4674, hsa-miR-503-3p, hsa-miR-5591-3p, hsa-miR-591, hsa-miR-638, hsa-miR-6735-3p, hsa-miR-7114-5p, hsa-miR-8053, hsa-miR-9-5p
